Compound: NIRIDAZOLE
Species: Homo sapiens
Database: Probes & Drugs

Targets (4):
- HSD17B10 (hydroxysteroid 17-beta dehydrogenase 10): biochemical pActivity 5.4
- CYP3A4 (cytochrome P450 family 3 subfamily A member 4): biochemical pActivity 6.4
- TSHR (thyroid stimulating hormone receptor): biochemical pActivity 4.8
- CYP1A2 (cytochrome P450 family 1 subfamily A member 2): biochemical pActivity 5.1
